SW872
Homo sapiens, Harmonizome dataset COSMIC Cell Line Gene Mutation Profiles

Set type: cell line
Association: gene-cell line associations by mutation of gene in cell line
Measurement: gene mutation by data aggregation

Genes (430):
ABCA13 ABCB5 ABCC12 ABCF1 ABHD16B ACD ACSF3 ACSM2A ACTN1 ADAM11 ADAM15 ADAM18 ADAM7 ADAMTS18 ADAMTSL2 ADGRF2P AFF1 AFF3 AGA AGGF1 AHNAK2 AKAP6 ALDH1A2 ALKBH4 AMIGO3
ANKRD30A ANKRD36 ANKRD36C ANXA3 AP1B1 AP4E1 ARHGAP23 ARIH1 ART5 ASAP3 ASB18 ASPHD2 ASTL ASXL1 ATP2B2 ATP8B3 ATR BCL2L12 BCL9L BLM BMPR1B BNIPL BPIFC BPTF BRAF
BRD8 BRSK1 BTBD8 BTG3 C1R CACNA1C CACNA1S CACNG7 CADPS2 CALCR CALML6 CAMSAP2 CAPS CARD14 CARMIL3 CASKIN1 CATSPERT CAV1 CCDC146 CCDC60 CCSER1 CDC34 CDH4 CDH6 CDH7
CDKN2A CFH CGN CHCHD3 CHST9 CLCNKB CLIP2 CLVS1 CNGB3 COG7 COL11A1 COL16A1 COL27A1 COL3A1 COL8A1 CPA4 CPN1 CPXM1 CRMP1 CRYBG2 CSMD2 CTNNA3 CUTC CXADR CYP3A7
CYYR1 DAAM1 DCTN3 DELE1 DHRS3 DHX16 DIDO1 DISP3 DLGAP2 DMTN DNAH11 DNAH17 DNAH2 DNAH6 DNAH7 DNMT1 DOK7 DOLK DPP10 DPRX DSG2 DYNC2H1 DYNC2I1 DYRK4 EGF
EGFR EIF4G3 ENPEP EPB41L3 EPB41L4A EPPK1 FABP2 FAM110C FAM76A FAT3 FCN2 FCRLA FGF5 FGFR2 FGL1 FLG FMO4 FN1 FRAS1 FREM1 FTMT FTSJ1 GABRB2 GALNT17 GARIN1B
GCKR GCNT2P1 GDF10 GGT1 GLIS2 GPAT3 GPN2 GRAMD1B GRIK5 GRK2 GSDMB GSTA5 GUCA1A GZMK H2BW2 HEATR5A HLA-B HLA-C HLA-DQB1 HNRNPK HOXC8 HSD17B6 HSD3B2 IARS2 IGSF22
IKBKB IL18R1 IL31RA INSL6 INSRR ITGAV KCNJ1 KCNS2 KHNYN KIAA1671 KIF1A KIF2B KIF4B KIR2DL4 KIRREL2 KLHL1 KLHL17 KLHL21 KLK2 KPNA3 KRABD1 KRT6C KRTAP13-3 LEPR LIFR
LIPI LONRF3 LRP1B LRP2 LRRC1 LRRD1 LRRK1 LRRTM1 LSM14B LZTS3 MACC1 MACF1 MAGEC3 MAP3K1 MEGF6 METAP1 MGA MGAM MIER1 MLC1 MMP26 MOGAT3 MORC4 MPZL2 MRGPRX1
MROH2B MRPS15 MTERF4 MUC12 MUC16 MUC17 MUC19 MUC5AC MUC5B MUC6 MYLK MYLK3 MYLK4 MYO18B MYO1F MYOM1 MYT1 NAGA NCKAP1L NDST2 NDST4 NEB NEFH NFS1 NLRP3
NLRP7 NPC1 NRXN2 NTRK3 NUDT14 NUMBL OAS2 OLR1 OR10G7 OR10W1 OR2A12 OR2G6 OR2V1 OR2Y1 OR4C16 OR4C46 OR4K5 OR51I2 OR5B12 OR7D4 OTC OTOG PAN3 PARM1 PARP12
PCCA PCDHAC2 PCDHGA6 PCNX2 PCSK9 PDE1C PDE2A PDZD2 PEAR1 PEX1 PIK3R1 PIP5K1A PIWIL3 PKD1 PLD2 PLXNB3 PMEPA1 PMFBP1 PML POTEF POTEG POU4F2 POU5F1B PPARG PRAMEF12
PRKAA2 PRKG1 PRPS1L1 PRRC2A PRSS22 PSMF1 PTPN2 PWWP3B RAG1 RAG2 RANBP2 RB1 RBM15 RBM15B RDH5 REEP6 RGS22 RHAG RNASE12 RNF123 RNF213 RNF32 RNGTT RP1L1 RPH3A
RPS21 RSPO3 RTL1 RYR1 RYR2 SCARA3 SCN1A SCN2A SCN3A SCRIB SCRN1 SEC22C SERPINB3 SERPINH1 SFMBT1 SGF29 SHANK2 SHCBP1 SHISAL1 SHROOM2 SIK1 SIPA1L2 SLC12A3 SLC17A7 SLC25A22
SLC35H1 SLC38A5 SLC38A8 SLC44A4 SLC5A7 SLC6A1 SLC7A13 SLC7A4 SLC7A9 SLITRK4 SMARCA2 SNX7 SORBS3 SOS1 SP140 SPDYC SPTBN2 SRCIN1 SRSF4 SSR4 STRBP SUN5 SV2C SYNM TAF11
TAF1L TAGAP TBC1D26 TBC1D30 TDP1 TECTA TEF TGM2 THBS2 TIAM2 TLR10 TMEM130 TMEM132C TMEM239 TMPRSS7 TNFRSF1B TOP3B TP53 TRAF3 TRIML1 TRPM6 TRPV1 TSPAN12 TSPYL4 TTC6
TTN TYW5 UBA3 UBE3D UBQLN4 UGT2A3 UGT2B10 UGT3A1 UNC13B VCAN VSTM2A VWA8 VWF WASHC2C WDR12 YY1AP1 ZBTB21 ZDBF2 ZNF135 ZNF195 ZNF222 ZNF43 ZNF462 ZNF558 ZNF57
ZNF600 ZNF667 ZNF679 ZNF706 ZNF808
